# NONMMUG018141

Organism: Mus musculus
Source: miEAA, NPInter mature

microRNAs (4):
- mmu-miR-28a-5p
- mmu-miR-33-5p
- mmu-miR-378a-3p
- mmu-miR-708-5p
